Organism: Sus scrofa
Source: Gene Ontology annotations
Aspect: biological process
Evidence codes: IEA electronic annotation

Genes annotated directly (1):
- TK1 (thymidine kinase 1): involved in, IEA

GO term: DNA synthesis involved in mitotic DNA replication
Any DNA biosynthetic process that is involved in mitotic DNA replication.
Identifier: GO:1904860
Synonyms: DNA anabolism involved in DNA replication involved in S phase involved in mitotic cell cycle; DNA anabolism involved in DNA replication involved in S-phase involved in mitotic cell cycle; DNA anabolism involved in mitotic cell cycle DNA replication; DNA anabolism involved in mitotic DNA replication; DNA anabolism involved in mitotic nuclear cell cycle DNA replication; DNA biosynthesis involved in DNA replication involved in S phase involved in mitotic cell cycle
Parent terms: is a DNA synthesis involved in DNA replication; is a mitotic cell cycle process; part of mitotic DNA replication
